Organism: Saccharomyces cerevisiae S288C
Source: Gene Ontology annotations
Aspect: molecular function
Evidence codes: IBA biological aspect of ancestor; IDA direct assay; IEA electronic annotation; ISS sequence or structural similarity; RCA reviewed computational analysis

Genes annotated directly (9):
- GRX4 (monothiol glutaredoxin GRX4): enables, IDA PMID:32098918
- ECM4 (S-glutathionyl-(chloro)hydroquinone reductase): enables, IDA PMID:16709151; IDA PMID:20388120; IDA PMID:22686328; IEA; 1 more
- GTO1: enables, IDA PMID:16709151; IEA; IBA; ISS PMID:16709151
- GTT2: enables, IDA PMID:9792709; IEA; IBA; RCA (part of glutathione metabolic process; occurs in cytosol; has input organohalogen compound; has input glutathionate(1-); has output S-substituted glutathione)
- GRX2 (dithiol glutaredoxin GRX2): enables, IDA PMID:12684511; IEA
- GTT1: enables, IDA PMID:9792709; IEA; IBA; RCA (part of glutathione metabolic process; occurs in cytosol; has input organohalogen compound; has input glutathionate(1-); has output S-substituted glutathione)
- GTO3: enables, IDA PMID:16709151; IEA; IBA
- GRX1 (dithiol glutaredoxin GRX1): enables, IDA PMID:12684511; IEA
- URE2: enables, IBA

GO term: glutathione transferase activity
Catalysis of the reaction: RX + glutathione = an S-substituted glutathione + a halide anion + H+.
Identifier: GO:0004364
Synonyms: glutathione conjugation reaction
Parent terms: is a transferase activity, transferring alkyl or aryl (other than methyl) groups
